Organism: Mus musculus
Source: miEAA, miRBase Seed family mature

microRNAs (1):
mmu-miR-6998-3p

microRNA set: GAGCUGC
